GEMIN5
Homo sapiens, miEAA, NPInter mature

microRNAs (31):
- hsa-miR-570-3p
- hsa-miR-125b-1-3p
- hsa-miR-640
- hsa-miR-1200
- hsa-miR-579-3p
- hsa-miR-3202
- hsa-miR-561-3p
- hsa-miR-15b-3p
- hsa-miR-4303
- hsa-miR-548e-3p
- hsa-miR-3154
- hsa-miR-217-5p
- hsa-miR-494-3p
- hsa-miR-378a-3p
- hsa-miR-202-3p
- hsa-miR-450a-1-3p
- hsa-miR-125a-3p
- hsa-miR-4319
- hsa-miR-4324
- hsa-miR-335-3p
- hsa-miR-589-3p
- hsa-miR-496
- hsa-miR-556-3p
- hsa-miR-324-3p
- hsa-miR-548b-3p
- hsa-miR-548a-3p
- hsa-miR-3179
- hsa-miR-544b
- hsa-miR-877-3p
- hsa-miR-34b-3p
- hsa-miR-548f-3p
